Gene set: PMC10022194-12957 2022 2836 MOESM1 ESM.xlsx-up-regulated-Unnamed 4
Species: Homo sapiens
Database: Enrichr library Rummagene signatures
Study: PMC10022194
Set type: gene sets mined from supplementary tables of open-access papers
Resource: https://rummagene.com/

Labelled up (148):
- ABCC3 (ATP binding cassette subfamily C member 3)
- ADAP2 (ArfGAP with dual PH domains 2)
- AKR1B10 (aldo-keto reductase family 1 member B10)
- AKR1B15 (aldo-keto reductase family 1 member B15)
- AKR1C1 (aldo-keto reductase family 1 member C1)
- AKR1C2 (aldo-keto reductase family 1 member C2)
- AKR1C3 (aldo-keto reductase family 1 member C3)
- AKR1C4 (aldo-keto reductase family 1 member C4)
- ANKRD29 (ankyrin repeat domain 29)
- ANLN (anillin, actin binding protein)
- APBB1IP (amyloid beta precursor protein binding family B member 1 interacting protein)
- APOBEC3B (apolipoprotein B mRNA editing enzyme catalytic subunit 3B)
- APOBEC3D (apolipoprotein B mRNA editing enzyme catalytic subunit 3D)
- APOBEC3F (apolipoprotein B mRNA editing enzyme catalytic subunit 3F)
- APOBEC3G (apolipoprotein B mRNA editing enzyme catalytic subunit 3G)
- APOBEC3H (apolipoprotein B mRNA editing enzyme catalytic subunit 3H)
- APOC2 (apolipoprotein C2)
- ARL4C (ARF like GTPase 4C)
- ASNS (asparagine synthetase (glutamine-hydrolyzing))
- BCL2A1 (BCL2 related protein A1)
- C1QC (complement C1q C chain)
- C3 (complement C3)
- CAV2 (caveolin 2)
- CCL4 (C-C motif chemokine ligand 4)
- CCL4L1 (C-C motif chemokine ligand 4 like 1)
- CCL4L2 (C-C motif chemokine ligand 4 like 2)
- CCL5 (C-C motif chemokine ligand 5)
- CCR5 (C-C motif chemokine receptor 5)
- CD2 (CD2 molecule)
- CD37 (CD37 molecule)
- CD48 (CD48 molecule)
- CD52 (CD52 molecule)
- CD53 (CD53 molecule)
- CD68 (CD68 molecule)
- CD8A (CD8 subunit alpha)
- CDH17 (cadherin 17)
- CEP55 (centrosomal protein 55)
- CHST13 (carbohydrate sulfotransferase 13)
- CORO1A (coronin 1A)
- CREB5 (cAMP responsive element binding protein 5)
- CTSS (cathepsin S)
- CXCL13 (C-X-C motif chemokine ligand 13)
- CYP2C18 (cytochrome P450 family 2 subfamily C member 18)
- CYP2C19 (cytochrome P450 family 2 subfamily C member 19)
- CYP2C9 (cytochrome P450 family 2 subfamily C member 9)
- DCLK1 (doublecortin like kinase 1)
- DNM1 (dynamin 1)
- DNMT3B (DNA methyltransferase 3 beta)
- DOCK2 (dedicator of cytokinesis 2)
- DONSON (DNA replication fork stabilization factor DONSON)
- DRAM1 (DNA damage regulated autophagy modulator 1)
- EEF1A2 (eukaryotic translation elongation factor 1 alpha 2)
- EVI2A (ecotropic viral integration site 2A)
- EVI2B (ecotropic viral integration site 2B)
- EZH2 (enhancer of zeste 2 polycomb repressive complex 2 subunit)
- FABP6 (fatty acid binding protein 6)
- FAS (Fas cell surface death receptor)
- FCER1G (Fc epsilon receptor Ig)
- FCGR2A (Fc gamma receptor IIa)
- FCGR2B (Fc gamma receptor IIb)
- FCGR2C (Fc gamma receptor IIc (gene/pseudogene))
- FKBP11 (FKBP prolyl isomerase 11)
- FMNL2 (formin like 2)
- FXYD5 (FXYD domain containing ion transport regulator 5)
- G6PD (glucose-6-phosphate dehydrogenase)
- GAS2L3 (growth arrest specific 2 like 3)
- GBP1 (guanylate binding protein 1)
- GBP2 (guanylate binding protein 2)
- GBP3 (guanylate binding protein 3)
- GBP5 (guanylate binding protein 5)
- GPR143 (G protein-coupled receptor 143)
- GPR183 (G protein-coupled receptor 183)
- GPX8 (glutathione peroxidase 8 (putative))
- HCK (HCK proto-oncogene, Src family tyrosine kinase)
- HSPB8 (heat shock protein family B (small) member 8)
- HTATIP2 (HIV-1 Tat interactive protein 2)
- HTRA4 (HtrA serine peptidase 4)
- IDO1 (indoleamine 2,3-dioxygenase 1)
- IFI30 (IFI30 lysosomal thiol reductase)
- IGDCC4 (immunoglobulin superfamily DCC subclass member 4)
- IGFN1 (immunoglobulin like and fibronectin type III domain containing 1)
- IGSF6 (immunoglobulin superfamily member 6)
- IL10RA (interleukin 10 receptor subunit alpha)
- IL2RG (interleukin 2 receptor subunit gamma)
- ISG20 (interferon stimulated exonuclease gene 20)
- ITGB2 (integrin subunit beta 2)
- JAZF1 (JAZF zinc finger 1)
- KIF20A (kinesin family member 20A)
- LACTB2 (lactamase beta 2)
- LAPTM5 (lysosomal protein transmembrane 5)
- LCN2 (lipocalin 2)
- LCP2 (lymphocyte cytosolic protein 2)
- LHFPL2 (LHFPL tetraspan subfamily member 2)
- LSP1 (lymphocyte specific protein 1)
- LY96 (lymphocyte antigen 96)
- ME1 (malic enzyme 1)
- MS4A6A (membrane spanning 4-domains A6A)
- MS4A6E (membrane spanning 4-domains A6E)
- MYBL1 (MYB proto-oncogene like 1)
- MYO1F (myosin IF)
- NCKAP1L (NCK associated protein 1 like)
- NLGN1 (neuroligin 1)
- NME1 (NME/NM23 nucleoside diphosphate kinase 1)
- NME1-NME2 (NME1-NME2 readthrough)
- NME2 (NME/NM23 nucleoside diphosphate kinase 2)
- NME2P1 (NME2 pseudogene 1)
- NNMT (nicotinamide N-methyltransferase)
- NPC1 (NPC intracellular cholesterol transporter 1)
- NUPR1 (nuclear protein 1, transcriptional regulator)
- P2RY13 (purinergic receptor P2Y13)
- PBK (PDZ binding kinase)
- PIR (pirin)
- PLA1A (phospholipase A1 member A)
- PLA2G4C (phospholipase A2 group IVC)
- PLA2G7 (phospholipase A2 group VII)
- PLK2 (polo like kinase 2)
- PRC1 (protein regulator of cytokinesis 1)
- PRUNE2 (prune homolog 2 with BCH domain)
- PSMB10 (proteasome 20S subunit beta 10)
- PSMB8 (proteasome 20S subunit beta 8)
- PSMB9 (proteasome 20S subunit beta 9)
- PTRH2 (peptidyl-tRNA hydrolase 2)
- PYCARD (PYD and CARD domain containing)
- RAB38 (RAB38, member RAS oncogene family)
- RAB42 (RAB42, member RAS oncogene family)
- RAC2 (Rac family small GTPase 2)
- RCN1 (reticulocalbin 1)
- RFC4 (replication factor C subunit 4)
- RHBDF2 (rhomboid 5 homolog 2)
- RNASET2 (ribonuclease T2)
- SACS (sacsin molecular chaperone)
- SASH3 (SAM and SH3 domain containing 3)
- SFN (stratifin)
- SH3PXD2B (SH3 and PX domains 2B)
- SLAMF8 (SLAM family member 8)
- SLC12A8 (solute carrier family 12 member 8)
- SLFN11 (schlafen family member 11)
- SLFN13 (schlafen family member 13)
- SNX10 (sorting nexin 10)
- SOD2 (superoxide dismutase 2)
- SPATA20 (spermatogenesis associated 20)
- SPSB2 (splA/ryanodine receptor domain and SOCS box containing 2)
- TAP1 (transporter 1, ATP binding cassette subfamily B member)
- TKT (transketolase)
- TNFAIP6 (TNF alpha induced protein 6)
- TNIK (TRAF2 and NCK interacting kinase)
- TXNRD1 (thioredoxin reductase 1)
- TYROBP (transmembrane immune signaling adaptor TYROBP)
